Organism: Homo sapiens
Source: Enrichr library Rummagene transcription factors
Set type: gene sets mined from supplementary tables of open-access papers
Resource: https://rummagene.com/

Genes (98):
- ABHD4 (abhydrolase domain containing 4, N-acyl phospholipase B)
- AGTRAP (angiotensin II receptor associated protein)
- AHCYL2 (adenosylhomocysteinase like 2)
- ALAS1 (5'-aminolevulinate synthase 1)
- APTX (aprataxin)
- ARPC5 (actin related protein 2/3 complex subunit 5)
- ASF1A (anti-silencing function 1A histone chaperone)
- BCAN (brevican)
- BIRC5 (baculoviral IAP repeat containing 5)
- BLVRB (biliverdin reductase B)
- CD63 (CD63 molecule)
- CD68 (CD68 molecule)
- CENPK (centromere protein K)
- CITED1 (Cbp/p300 interacting transactivator with ED-rich tail 1)
- CLGN (calmegin)
- COA6 (cytochrome c oxidase assembly factor 6)
- COL19A1 (collagen type XIX alpha 1 chain)
- CTSA (cathepsin A)
- CTSB (cathepsin B)
- CTSD (cathepsin D)
- CUEDC2 (CUE domain containing 2)
- DCP2 (decapping mRNA 2)
- DERL1 (derlin 1)
- DHRS7 (dehydrogenase/reductase 7)
- DNAJB4 (DnaJ heat shock protein family (Hsp40) member B4)
- DUSP3 (dual specificity phosphatase 3)
- EMP3 (epithelial membrane protein 3 (MAM blood group))
- ENO3 (enolase 3)
- EPB41L4A (erythrocyte membrane protein band 4.1 like 4A)
- ETNK1 (ethanolamine kinase 1)
- FERMT3 (FERM domain containing kindlin 3)
- FTH1 (ferritin heavy chain 1)
- FTL (ferritin light chain)
- FXYD5 (FXYD domain containing ion transport regulator 5)
- G6PD (glucose-6-phosphate dehydrogenase)
- GAS2 (growth arrest specific 2)
- GLA (galactosidase alpha)
- GRN (granulin precursor)
- GSTM3 (glutathione S-transferase mu 3)
- HMOX1 (heme oxygenase 1)
- HNRNPH1 (heterogeneous nuclear ribonucleoprotein H1)
- IFI30 (IFI30 lysosomal thiol reductase)
- JUN (Jun proto-oncogene, AP-1 transcription factor subunit)
- LAPTM4A (lysosomal protein transmembrane 4 alpha)
- LMNA (lamin A/C)
- LUZP1 (leucine zipper protein 1)
- LY96 (lymphocyte antigen 96)
- MAP1A (microtubule associated protein 1A)
- MCM7 (minichromosome maintenance complex component 7)
- MLLT11 (MLLT11 transcription factor 7 cofactor)
- MYDGF (myeloid derived growth factor)
- NDUFV1 (NADH:ubiquinone oxidoreductase core subunit V1)
- NQO1 (NAD(P)H quinone dehydrogenase 1)
- NQO2 (N-ribosyldihydronicotinamide:quinone dehydrogenase 2)
- NUCB2 (nucleobindin 2)
- PFAS (phosphoribosylformylglycinamidine synthase)
- PFDN2 (prefoldin subunit 2)
- PGD (phosphogluconate dehydrogenase)
- PIR (pirin)
- PMP2 (peripheral myelin protein 2)
- PNRC2 (proline rich nuclear receptor coactivator 2)
- PON2 (paraoxonase 2)
- POPDC3 (popeye domain cAMP effector 3)
- PRICKLE1 (prickle planar cell polarity protein 1)
- PROCR (protein C receptor)
- PRSS23 (serine protease 23)
- RABEP1 (rabaptin, RAB GTPase binding effector protein 1)
- REC8 (REC8 meiotic cohesin complex component)
- RGS20 (regulator of G protein signaling 20)
- RHOC (ras homolog family member C)
- RPL3 (ribosomal protein L3)
- S100A16 (S100 calcium binding protein A16)
- SCN9A (sodium voltage-gated channel alpha subunit 9)
- SCPEP1 (serine carboxypeptidase 1)
- SCRG1 (stimulator of chondrogenesis 1)
- SEC11C (SEC11 homolog C, signal peptidase complex subunit)
- SLC7A11 (solute carrier family 7 member 11)
- SMC1A (structural maintenance of chromosomes 1A)
- SPC25 (SPC25 component of NDC80 kinetochore complex)
- SQSTM1 (sequestosome 1)
- SRSF3 (serine and arginine rich splicing factor 3)
- SRXN1 (sulfiredoxin 1)
- TBXAS1 (thromboxane A synthase 1)
- TCTN1 (tectonic family member 1)
- TFRC (transferrin receptor)
- TMEM18 (transmembrane protein 18)
- TMEM205 (transmembrane protein 205)
- TNFRSF12A (TNF receptor superfamily member 12A)
- TRIM16 (tripartite motif containing 16)
- TRIM16L (tripartite motif containing 16 like (pseudogene))
- TRPM8 (transient receptor potential cation channel subfamily M member 8)
- TTLL4 (tubulin tyrosine ligase like 4)
- TXN (thioredoxin)
- TXNRD1 (thioredoxin reductase 1)
- UCHL1 (ubiquitin C-terminal hydrolase L1)
- UGT8 (UDP glycosyltransferase 8)
- VPS26C (VPS26 endosomal protein sorting factor C)
- ZWINT (ZW10 interacting kinetochore protein)

Gene set: PMC9519628-mmc2.xlsx-GSC NSA-Name GSC
Study: PMC9519628
